Disease: Fuchs
Species: Homo sapiens
Database: DisGeNET, all sources
UMLS: C4699184
Class: Disease or Syndrome

Score below 0.1, mostly text-mined (10):
- ACTB (actin beta)
- ICAM1 (intercellular adhesion molecule 1)
- IL2 (interleukin 2)
- PTPRG (protein tyrosine phosphatase receptor type G)
- TCF4 (transcription factor 4)
- ZEB1 (zinc finger E-box binding homeobox 1)
- TGFBI (transforming growth factor beta induced)
- BAG3 (BAG cochaperone 3)
- THAP1 (THAP domain containing 1)
- POTEF (POTE ankyrin domain family member F)
